# thiaminase activity

Organism: Aspergillus nidulans FGSC A4
Source: Gene Ontology annotations
Aspect: molecular function
Evidence codes: IEA electronic annotation

Catalysis of the reaction: H2O + thiamine = 4-amino-5-hydroxymethyl-2-methylpyrimidine + 5-(2-hydroxyethyl)-4-methylthiazole + H+.

Genes annotated directly (1):
- ANIA_10762 (DNA-directed DNA polymerase alpha catalytic subunit POL1): enables, IEA

Identifier: GO:0050334
Parent terms: is a hydrolase activity, acting on carbon-nitrogen (but not peptide) bonds
